Organism: Homo sapiens
Source: Human Phenotype Ontology gene annotations

Genes with this phenotype in their diseases (7):
- EVC (EvC ciliary complex subunit 1): Ellis-van Creveld syndrome (OMIM:225500)
- WDR19 (WD repeat domain 19): asphyxiating thoracic dystrophy 5 (OMIM:614376, 1/1)
- DYNC2I1 (dynein 2 intermediate chain 1): short-rib thoracic dysplasia 8 with or without polydactyly (OMIM:615503)
- EVC2 (EvC ciliary complex subunit 2): Ellis-van Creveld syndrome (OMIM:225500)
- DYNC2H1 (dynein cytoplasmic 2 heavy chain 1): asphyxiating thoracic dystrophy 3 (OMIM:613091)
- DYNLT2B (dynein light chain Tctex-type 2B): short-rib thoracic dysplasia 17 with or without polydactyly (OMIM:617405, 5/7)
- COL2A1 (collagen type II alpha 1 chain): spondyloperipheral dysplasia (OMIM:271700, 1/1)

Further genes annotated to more specific terms (1):
EXTL3

Phenotype: Acetabular spurs
The presence of osteophytes (bone spurs), i.e., of bony projections originating from the acetabulum.
Identifier: HP:0010454
Parent terms: is a Abnormal acetabulum morphology
Child terms with annotated genes: Trident acetabulum (2)
